Organism: Homo sapiens
Source: Harmonizome dataset GO Molecular Function Annotations 2025
Set type: molecular function
Association: gene-molecular function associations from curated gene annotations
Measurement: association by literature curation

Genes (15):
- AOX1 (aldehyde oxidase 1)
- CIAPIN1 (cytokine induced apoptosis inhibitor 1)
- CISD1 (CDGSH iron sulfur domain 1)
- CISD2 (CDGSH iron sulfur domain 2)
- CISD3 (CDGSH iron sulfur domain 3)
- FDX1 (ferredoxin 1)
- FXN (frataxin)
- ISCA1 (iron-sulfur cluster assembly 1)
- ISCA2 (iron-sulfur cluster assembly 2)
- ISCU (iron-sulfur cluster assembly enzyme)
- NFU1 (NFU1 iron-sulfur cluster scaffold)
- RFESD (Rieske Fe-S domain containing)
- SDHB (succinate dehydrogenase complex iron sulfur subunit B)
- SLC25A39 (solute carrier family 25 member 39)
- XDH (xanthine dehydrogenase)

Gene list: 2 iron, 2 sulfur cluster binding
Interacting selectively and non-covalently with a 2 iron, 2 sulfur (2Fe-2S) cluster; this cluster consists of two iron atoms, with two inorganic sulfur atoms found between the irons and acting as bridging ligands. (Gene Ontology, GO_0051537)
Link: http://amigo.geneontology.org/amigo/term/GO:0051537
